Organism: Homo sapiens
Source: Gene Ontology annotations
Aspect: biological process
Evidence codes: IEA electronic annotation; IMP mutant phenotype; NAS non-traceable author statement; TAS traceable author statement

Genes annotated directly (21):
- BARD1 (BRCA1 associated RING domain 1): involved in, NAS PMID:22369660; NAS PMID:30657944
- BRCA1 (BRCA1 DNA repair associated): involved in, NAS PMID:22369660; NAS PMID:30657944
- BRIP1 (BRCA1 interacting DNA helicase 1): involved in, NAS PMID:22369660
- FIGNL1 (fidgetin like 1): involved in, NAS PMID:38286805
- FIRRM: involved in, NAS PMID:38286805
- HDAC10 (histone deacetylase 10): involved in, IMP PMID:21247901
- MRE11 (MRE11 double strand break repair nuclease): involved in, NAS PMID:30657944
- NBN (nibrin): involved in, NAS PMID:30657944
- PRDM9 (PR/SET domain 9): involved in, IEA
- RAD50 (RAD50 double strand break repair protein): involved in, NAS PMID:30657944
- RAD54B (RAD54 homolog B): involved in, IMP PMID:11782437
- RBBP8 (RB binding protein 8, endonuclease): involved in, NAS PMID:30657944
- SYCE1 (synaptonemal complex central element protein 1): involved in, NAS PMID:27142324
- SYCE2 (synaptonemal complex central element protein 2): involved in, NAS PMID:27142324
- SYCE3 (synaptonemal complex central element protein 3): involved in, NAS PMID:27142324
- SYCP1 (synaptonemal complex protein 1): involved in, NAS PMID:27142324
- SYCP2 (synaptonemal complex protein 2): involved in, NAS PMID:27142324
- SYCP3 (synaptonemal complex protein 3): involved in, NAS PMID:27142324
- TEX12 (testis expressed 12): involved in, NAS PMID:27142324
- TOPBP1 (DNA topoisomerase II binding protein 1): involved in, NAS PMID:22369660
- UHRF1 (ubiquitin like with PHD and ring finger domains 1): involved in, TAS PMID:33939809

Complexes and other annotated entities (4):
- BRCA1-B complex: involved in, NAS PMID:22369660
- BRCA1-C complex: involved in, NAS PMID:30657944
- FLIP-FIGNL1 DNA interstrand crosslink repair complex: involved in, NAS PMID:38286805
- Synaptonemal complex: involved in, NAS PMID:27142324

Further genes annotated to more specific terms (53):
ANKLE1, ANKRD31, ATM, BRCA2, BRME1, C14orf39, C1orf146, CCNB1IP1, CENPS, CENPX, CNTD1, DMC1, EME1, EME2, ERCC4, FANCD2, FANCM, HFM1, HSF2BP, KLHDC3, M1AP, MEIOB, MLH3, MND1, MSH4,
MSH5, MUS81, NUCKS1, PSMC3IP, RAD21, RAD51, RAD51B, RAD51C, RAD51D, RAD54L, REC8, RMI1, RNF212, RNF212B, SFR1, SHOC1, SLX4, SPIDR, SPO11, SWI5, TEX11, TEX19, TOP2A, TOP2B, TOP6BL,
TRIP13, UBR2, ZSWIM7

GO term: homologous recombination
A DNA recombination process that results in the exchange of an equal amount of genetic material between highly homologous DNA molecules.
Identifier: GO:0035825
Synonyms: interchromosomal DNA recombination; interstrand DNA recombination
Parent terms: is a DNA recombination
Child terms with annotated genes: gene conversion (4); reciprocal homologous recombination (66)
